Organism: Homo sapiens
Source: Rat Genome Database disease ontology annotations
Evidence codes: ISO sequence orthology

Genes annotated directly (1):
- PECAM1 (platelet and endothelial cell adhesion molecule 1): treatment, ISO PMID:20538980

Further genes annotated to more specific terms (66):
ADIPOQ, AGT, AGTR1, AOC3, BMP4, C2, C5, CCL2, CCR2, CCR3, CCR5, CD36, CFB, CFH, CRP, CTCF, CTH, CX3CR1, DDR2, DLL4, ELN, EPHA2, F7, FAS, FGF2,
FLT1, GLI1, HGF, HIF1A, HLA-B, HTRA1, ICAM1, IGF1R, IKBKB, IL10, IL17A, IL18, IL1RN, IL2, ITGAV, JAM3, KDR, LEP, LOXL1, LRP1, MMP13, MMP2, MMP9, MTOR, MUC4,
NDP, NF1, NRL, PPARG, PTCH1, SERPINE1, SERPINF1, SMO, SOD1, STAT3, TLR2, TNFAIP6, TYMP, TYR, VEGFA, VEGFB

Disease: Ocular Neovascularization
Formation of new blood vessels invading the cornea, the retina, or the choroid.
Identifier: DOID:9002493
Synonyms: neovascularization within the eye
Parent terms: is a eye disease; is a Neovascularization, Pathologic
Child terms with annotated genes: corneal neovascularization (21); Choroidal Neovascularization (46); Retinal Neovascularization (16)
